Organism: Homo sapiens
Source: DSigDB
Evidence: approved drug, ChEMBL activity

Targets (13):
- IDH1 (isocitrate dehydrogenase (NADP(+)) 1): Potency 2592.9 nM
- TP53 (tumor protein p53): Potency 7943.3 nM
- ALDH1A1 (aldehyde dehydrogenase 1 family member A1): Potency 7943.3 nM
- CYP2D6 (cytochrome P450 family 2 subfamily D member 6 (gene/pseudogene))
- CYP2C19 (cytochrome P450 family 2 subfamily C member 19)
- KDM4A (lysine demethylase 4A): Potency 6309.6 nM
- CYP3A4 (cytochrome P450 family 3 subfamily A member 4)
- CYP1A2 (cytochrome P450 family 1 subfamily A member 2)
- CYP2C9 (cytochrome P450 family 2 subfamily C member 9)
- HBB (hemoglobin subunit beta): Potency 3162.3 nM; Potency 6309.6 nM
- KDM4E (lysine demethylase 4E): Potency 19952.6 nM
- BAZ2B (bromodomain adjacent to zinc finger domain 2B): Potency 50118.7 nM
- TDP1 (tyrosyl-DNA phosphodiesterase 1): Potency 31622.8 nM

Compound: 6-Mercaptopurine
